Organism: Mus musculus
Source: miEAA, miRTarBase mature

microRNAs (1):
- mmu-miR-324-3p

microRNA set: Lrp3
